Organism: Homo sapiens
Source: Harmonizome dataset HMDB Metabolites of Enzymes
Set type: metabolite
Association: protein-metabolite associations by manual literature curation
Measurement: association by literature curation

Genes (34):
- SLC27A1 (solute carrier family 27 member 1)
- CES1 (carboxylesterase 1)
- APOA5 (apolipoprotein A5)
- PNLIPRP1 (pancreatic lipase related protein 1)
- CEL (carboxyl ester lipase)
- LIPG (lipase G, endothelial type)
- MOGAT3 (monoacylglycerol O-acyltransferase 3)
- APOA4 (apolipoprotein A4)
- PNPLA3 (patatin like domain 3, 1-acylglycerol-3-phosphate O-acyltransferase)
- APOA1 (apolipoprotein A1)
- CPT1A (carnitine palmitoyltransferase 1A)
- CPT1B (carnitine palmitoyltransferase 1B)
- LIPC (lipase C, hepatic type)
- LIPF (lipase F, gastric type)
- MOGAT2 (monoacylglycerol O-acyltransferase 2)
- LIPA (lipase A, lysosomal acid type)
- LPL (lipoprotein lipase)
- PNPLA4 (patatin like domain 4, phospholipase and triacylglycerol lipase)
- P4HB (prolyl 4-hydroxylase subunit beta)
- DGAT2 (diacylglycerol O-acyltransferase 2)
- APOB (apolipoprotein B)
- DGAT1 (diacylglycerol O-acyltransferase 1)
- MTTP (microsomal triglyceride transfer protein)
- CETP (cholesteryl ester transfer protein)
- CD36 (CD36 molecule (CD36 blood group))
- CPT2 (carnitine palmitoyltransferase 2)
- PNLIPRP2 (pancreatic lipase related protein 2 (gene/pseudogene))
- PNLIP (pancreatic lipase)
- APOC3 (apolipoprotein C3)
- LIPE (lipase E, hormone sensitive type)
- APOE (apolipoprotein E)
- MOGAT1 (monoacylglycerol O-acyltransferase 1)
- PLB1 (phospholipase B1)
- MGLL (monoglyceride lipase)

Gene list: TG(18:1(11Z)/22:4(7Z,10Z,13Z,16Z)/20:2n6)
Link: http://www.hmdb.ca/metabolites/HMDB49521
